Gene set: osteosarcoma cell line
Species: Homo sapiens
Database: Harmonizome dataset TISSUES Text-mining Tissue Protein Expression Evidence Scores
Description: Cell line of a malignant neoplasm of the bone-forming tissues. (BRENDA Tissue and Enzyme Source Ontology, BTO_0000407)
Set type: tissue
Association: protein-tissue associations from automated text-mining of biomedical literature
Measurement: association by text-mining

Genes (1136):
BGLAP, PTH, ALPL, ALPG, ALPP, TP53, PTHLH, SPP1, TNFRSF11B, RUNX2, IBSP, MDM2, BMP2, BAX, CDKN1A, VDR, CASP3, IGF1, TGFB1, FN1, SPARC, PTH1R, ESR1, SEBOX, CDK2,
SP7, MMP2, RB1, TNFSF11, ANXA5, IL6, ESR2, AKT1, CCNB1, JUN, IL1B, MMP9, CDK4, CHEK1, CCND1, ZNF395, FOS, CDKN2A, E2F4, IGF1R, SOST, ATM, MMP1, PLCD4, CALCA,
IGFBP5, PLK1, CASP9, ACP3, PHEX, CDK1, TNF, MMP13, MYBL2, DCN, BMP7, NR3C1, CCR5, CASP8, H2AX, OS9, TNFSF10, PLAU, IGFBP4, MET, CDK6, TMEM243, PARP1, BMP4, VCL,
SOS1, BMP1, TERF1, COL1A1, WRN, FGF2, BMP3, GJA1, SINHCAF, BIRC5, CUL1, BCL2L1, MGAM, IGFBP3, ARHGAP28, SKP1, TIMP2, ENDOG, BGN, TIMP1, SHOX, GJC1, OSM, PRKN, IL1A,
HIF1A, MAPK8, PCNA, CCN1, ERLEC1, POLI, RBL2, PLK2, YY1, ARID3A, TERT, PDGFB, PTGS2, WNT3A, CDC25B, NOG, ATRIP, CDC34, PML, CREB1, VEGFA, ABCB1, PLG, LGALS4, DKK1,
RLIM, EGFR, S100A4, ADCY2, INS, DAXX, LRP5, NUCLEOLIN, CDC25C, XIAP, TGFB2, CD44, MAP1LC3C, MTOR, FZD1, P2RY2, E2F1, MATN3, IGFBP6, HRAS, EAPP, STAT3, EDEM3, TCF25, ECT2,
IGF2, MIR17, ZNF668, FGF23, TP53AIP1, OGN, FASLG, HMOX1, HMOX2, TSPO, BMP6, TOP1, CXCR4, MRE11, CALCR, CCL15, ITGAV, F2, BMI1, CREBZF, GADD45A, HDAC9, PRKDC, DNTT, COL1A2,
DHFR, PDCD5, FADD, RASSF3, MED14, DRAM1, NLE1, DLX5, HNF4A, IPO8, CCR1, GC, HMGN5, NEK11, XRN1, MTBP, TEN1, NCOA2, CABLES1, NFKBIA, CEP63, DDB2, PHC3, UBE2M, RAD51,
CXCL12, PPP1R26, MMP14, CTSB, MED4, IFI16, IFNB1, MSX2, HHIPL2, MAPK3, H3-3B, H3-3A, DHRSX, OSR2, ACTG1, FGF1, PHB1, AXIN2, INSR, CDH11, CTSK, MIR32, BRCA1, CSN1S1, HDAC4,
PLPP2, IFITM5, UBA5, PSMD10, H3-7, GAPDH, HAS2, USP7, CCNG1, PRR11, GLI2, CCL8, GHR, MYC, PRMT6, KIF25, SLC10A7, GLB1, RBBP6, HDAC1, SLC10A5, CD4, EZR, ACTB, EGR1,
TUBG2, CDH2, MED19, PIH1D1, MIR31, RAMP1, LOX, EMD, CREBBP, ARID4A, PARP3, CCR3, PTEN, LRRC17, TNFRSF10B, CNTLN, RING1, WT1, MIR133B, BUB1B, ALB, FOXR1, MIR93, GNPDA1, IMPDH2,
SRC, RAC3, ROCK1, NELL1, RAC1, SSBP1, TPR, MAZ, PLXDC1, POSTN, CLEC2D, PXN, NPTX2, IGFBP2, IFT38, BECN1, DNAH8, GDF2, WRAP53, PI4KA, RPL7A, COPS3, KCNMB3, MIR100, IL11,
MRFAP1, MMP10, ITGA2, JAK2, NEK2, MED31, SDC2, HEY1, DET1, NDN, HSF1, APAF1, CYC1, ROCK1P1, CDT1, MAP1LC3B, PLCB1, MCRIP2, CDC20, CAT, NANOG, MMP3, E2F3, DGUOK, CSF2,
STYK1, HSPA4, RNF25, ING1, HAS3, THRAP3, NACA3P, ABCG2, XYLT2, CXCL8, HES1, TRPV4, POR, ARPC5L, RPL26L1, PDE7B, RPA2, ID2, ARG2, KRAS, TP53BP2, AIFM1, INHBE, KANK2, SKA2,
ZNF384, IRF8, SUMO1, BAG6, MPEG1, PRAF2, ATIC, ARIH2, HIC1, CYP27B1, JUND, CDK9, SOD2, TMEM11, CAMK2N1, NPM1, KHDRBS3, FBN1, HYAL3, RASSF5, ATP6V0B, NELFA, KNG1, TUBA1A, GEMIN5,
GAK, RPL23, XRCC1, MTA2, PPRC1, PTN, E2F6, COQ4, ARRB1, TUG1, RUNX1, GDF10, TRIM28, CCL2, EIF4EBP3, CALM3, ING4, CALM2, THBS1, S100A11, AR, SLCO5A1, CALM1, BMP5, PHLDA2,
FGFRL1, CDKN1B, MUL1, TRPM7, AXL, ELF4, ETS1, ETV4, CDC25A, IGFBP1, MRGBP, SNIP1, DECR1, IFNA1, NUDT21, HSD11B1, HMGB1, CASP7, PLEKHG6, PGR, RGS2, MAD1L1, GMNN, TNC, RB1CC1,
AURKB, CREB5, TK1, SLC2A1, EIF2S1, RAD17, CBX8, ACTR1A, CCL13, UNC50, PCCA, BUB1, COQ6, ARHGEF3, GPR162, CDH1, KDM4D, ULK1, HIPK2, KIF11, TIMM44, PTPA, TBX5, TMC6, SKP2,
P3H2, POT1, SLC49A4, GPR15, MEPE, VIP, RALA, ARHGDIA, ARHGEF10, DDB1, PAK5, HNRNPL, SERTAD3, CADPS2, ICAM1, XBP1, XPC, PARG, MGP, TGFA, VCP, ARPC1A, GLI1, ROS1, CCND2,
TNFAIP1, RNASEH2A, KCNMB4, NOTCH2NLA, XYLT1, NOTCH2, MYEF2, BOC, RHD, CDC42, BCKDHB, YWHAG, HDAC5, IRS4, RELA, CALCRL, TCF12, MIR15B, WNT5A, RPL7P32, RPL26, DESI2, UFM1, PAFAH1B2, TRMU,
MIR223, ARHGAP31, XRCC6, XPO4, NME6, ORC3, WDR45, BNIP3, FASN, KMT5B, ATP2B1, CCNA2, RLN2, MIR19A, KISS1, DKK3, IRS1, WIF1, PLAT, HSP90AA1, KAT2B, PDE1C, CLU, ARMC10, ZEB1,
CDK7, SLC10A6, MDM4, MIR214, HYAL4, MICB, HNRNPA2B1, TF, SLC5A5, KLF10, MBTPS1, TFAP2A, ITGB1, HSD11B2, NME1-NME2, IHH, SCUBE3, NOS3, PRDM5, LTBP3, FOXM1, GMPR2, PROM1, BCL2L11, PDGFRA,
ADRB2, NEK3, SCN3B, ATG14, GSTA3, HSD17B4, PTGS1, OSTN, GSTA4, TOPORS, GSTA2, BCLAF1, TTC39A, GSTA1, MIR187, ACR, NUAK2, LTBP2, KCNA3, RCOR1, RAD50, MMP7, SFRP1, HSD17B6, SRSF2,
BCL2, RASSF6, STN1, MACC1, PPP1R15A, SHARPIN, LIMA1, CDKN2B, RAP1A, GJA3, BTK, RNF31, ZSCAN4, SERTAD1, NCR1, CDK14, COQ7, TDP2, KMT5C, FIS1, MTERF1, WIPI1, AHSA1, PID1, NOL9,
COQ2, STOML2, TNFAIP2, PDSS2, ITGAE, ITGAM, TRPM6, ADARB1, DHODH, AKR1C1, RENBP, FLT1, PKLR, RNF34, NLRP7, NCOA1, PKM, STC1, MYL2, SERPINB1, TPP2, CSN2, NFIB, NFIA, RBSN,
ODC1, IL1RN, COQ9, YAP1, RHOA, NEK8, CARD17P, NFIC, PIK3CB, NFIX, TXN2, CRYZ, CAVIN1, TAC3, SUCLG2, TNFRSF1A, GPLD1, FKBP7, FKBP9, TJP1, PTGIR, DR1, MFN1, FKBP6, ATP5PO,
RGMB, PDE4C, PAM, NDUFS3, PDE8A, FKBP3, TOP2B, UBA3, UPP1, STOM, GABARAPL1, PRF1, PBK, PLCG2, HBEGF, COX4I1, FKBP1A, NDE1, JUNB, PLP2, MIR197, CNTN2, SEPTIN4, LPAR3, PPIF,
FGF7, TMPRSS15, SOHLH1, SIRT3, L1CAM, LOXL4, LOXL3, LPAR5, JAML, RHOBTB2, CD72, CBX4, NF1, SIRT1, BTG1, ARF1, BIRC2, KDM4C, CREB3L3, KIF13B, CBX2, SLC10A4, DCP1A, PRKAB1, TOM1,
PRC1, PARVA, KREMEN1, APLF, ASGR2, MKRN1, AHCY, RNF115, DNAAF10, CDK10, LPAR4, GABPA, FLNA, ASGR1, CTSH, SMARCAL1, PLD2, ITGA11, PIAS1, MAN1B1, CCL16, BAALC, NEK4, H2BC26, H2BC18,
H2BC9, ENO1, PHF8, H2BC5, CIZ1, TES, YWHAB, H2BC1, PLAAT1, MAGOH, EGLN2, CNOT7, RPS7, FUBP1, CTNNAL1, CAPN6, ING5, SMG1, GTF2H4, KAT5, H2BC7, H2BC4, CCK, PAWR, MAGOHB,
ANAPC11, ZFX, RPLP2, CDK5RAP3, PI4KB, PDE7A, E4F1, TSC22D3, STAU1, TRIM9, CCR4, ADCYAP1R1, GUSB, CXCR6, CETN1, RPL35A, SUN1, RPL21, ARHGAP6, CUL7, MUS81, HOPX, SLC10A3, HSD17B1P1, CDA,
EGLN3, ATRX, DUS2, NHERF1, APRT, SEL1L, CENPA, KDR, DKK2, FOXN3, KDM3A, GP2, TRAP1, RPA1, TMSB4X, KCNMA1, TRIM22, PPP1R13B, GPS2, DEK, NUB1, MIR22, NMT2, XPA, PPARGC1A,
FZR1, SSR2, TUBB, GPR35, GPR85, SLC16A4, RBBP8, NGDN, RPAP3, SP1, FXYD6, OGG1, RPS24, FOSL1, SASH1, UPF2, PDZD4, SATB1, SLC12A1, CCR2, VIPR2, EP400, RALBP1, USP2, RARA,
CHD1L, SLC16A3, RPS9, SBF1, NUTF2, RND1, RHO, PHC1, ADRM1, PYGO2, GPR132, DGCR8, CUL4B, CDC14A, ARSI, CRADD, PTGER4, H3C7, H3C8, H3C4, H3C12, H3C11, H3C2, PSMC5, TP73,
LRP6, EEF2, ARHGEF2, SLC6A4, MTX2, MATR3, EP300, PAX3, RASIP1, TIGAR, PDE1A, DDX24, AFG3L2, NUAK1, DIAPH1, GYPC, ELANE, CCL3L1, KIF20A, FGF12, TGIF2, HYAL2, RPL11, TNFAIP3, FDPS,
RTKN, TDP1, IL12RB2, PTGER2, KIF3B, RPL5, HMGB2, BLK, DOT1L, EPB41, TOPBP1, MRC2, RDX, POLM, RPL7, HSPA1B, TRIM15, CTTN, TRIM10, H3C6, HSD3B1, M6PR, P2RY11, PPAN-P2RY11, DAAM1,
HCAR1, DNM3, EPHB4, TLR4, TNFRSF25, DEFA4, RAP2A, NPY1R, CTSF, NT5C1A, PIWIL4, USP1, CAPNS1, MIR148B, RPS16, ZNF350, AVPR2, H3C3, H3C10, FAM20C, DDX20, RACGAP1, GPX5, HAS1, SLC6A2,
DHX9, NKD2, CLEC4D, KCNMB1, GPX4, DPH1, GTF2B, FAU, H3C1, ACAA2, LECT2, ATP2B3, SCO1, SLC7A5, NAT10, MYCBP, GRK4, TRIM26, REV1, CCNA1, DAPK1, SLC67A1, SULT1A3, ARNT, IMPDH1,
LMNB1, TRIM24, RUVBL2, LIN9, TUBG1, PDE3A, GPX1, DDX6, LIMK1, CYP4B1, RECQL4, PDE4B, TBP, PPAT, HPSE, KLF8, CFAP20, RYK, TNIP1, NCOA6, CLIC4, NCF2, SOSTDC1, MSN, SLC7A8,
FDXR, RXRA, CDK2AP1, SLC4A7, LARS1, TFR2, CLIC1, CAPN1, TAC1, RPLP0, CUL2, SLBP, ENPP1, SCYL1, MTDH, MCM2, DNM2, BCL2L2, HUS1, PLK3, PRTN3, UBE3A, BAMBI, SLC46A1, HDAC6,
CIB1, PRIMA1, RAB5A, TANK, COL11A1, IKBKE, CREM, KAT7, HTT, RTN3, PHF20, SMARCA5, NCOA3, ERVW-1, ATOH1, GDF1, STAT5B, GML, STK11, HBA1, TRADD, TINF2, ATG5, TRPV2, GNA15,
NPFFR1, THRA, NASP, NOB1, TRIM27, P2RY6, DKC1, LTBP1, GABRG2, UCHL1, DFFA, DICER1, GNA11, HBA2, MCM8, MORF4, GNAQ, FMN1, NR2C2, CHST2, HMGCS1, PDGFA, NLRP12, PTMS, CETN2,
BCAR3, GADD45B, TENT4A, MAP3K5, ERCC3, MAP4, TPPP, MYO10, EFNB2, MYO1C, UPF1, SFN, RANGAP1, RIPK3, MTAP, INF2, SLC34A2, GRIN2D, YARS1, MCF2, IL1R2, FKBP4, SQSTM1, STAT5A, MCPH1,
SELENOM, CUX1, PTPN3, HYLS1, LOXL2, CLPB, COL6A2, TGM2, HSPH1, DVL3, UBE2S, USF2, GRIN3B, CCT4, MIRLET7D, MIR221, EIF2AK3, FTL, CBR1, SLC26A2, PSG5, FKBP10, SMURF2, SPON2, MYL3,
SLC8A2, PMS2, XPO1, CSF2RA, DCLRE1C, FTH1, ARR3, GCSH, MATN2, HTATIP2, COL9A1, TGFBR2, TOP3A, CD9, ILK, PDE11A, ACAN, CENPC, EIF2AK2, MCM7, TFAP2C, RAPH1, DDIT4, POLH, IRAK2,
BDKRB1, TLN1, CUL4A, CRY1, FGFBP1, MPG, GSN, TRIM63, EPS15, TGOLN2, HOXC6
